# l(3)mbt (lethal (3) malignant brain tumor)

Organism: Drosophila melanogaster
Source: TransmiR v3, ChIP-seq

Level 1: binding at a predicted promoter (73):
dme-bantam dme-let-7 dme-mir-10 dme-mir-100 dme-mir-1000 dme-mir-1001 dme-mir-1012 dme-mir-1013 dme-mir-1015 dme-mir-10404 dme-mir-11182 dme-mir-12 dme-mir-125 dme-mir-13b-2 dme-mir-2283 dme-mir-2493 dme-mir-2496 dme-mir-2500 dme-mir-2501 dme-mir-275 dme-mir-276a dme-mir-277 dme-mir-283 dme-mir-303 dme-mir-304
dme-mir-305 dme-mir-308 dme-mir-315 dme-mir-317 dme-mir-318 dme-mir-33 dme-mir-34 dme-mir-3641 dme-mir-3643 dme-mir-375 dme-mir-4914 dme-mir-4915 dme-mir-4940 dme-mir-4948 dme-mir-4949 dme-mir-4951 dme-mir-4953 dme-mir-4955 dme-mir-4956 dme-mir-4957 dme-mir-4960 dme-mir-4962 dme-mir-4967 dme-mir-4968 dme-mir-4971
dme-mir-4972 dme-mir-4977 dme-mir-4980 dme-mir-4981 dme-mir-4983 dme-mir-4987 dme-mir-7 dme-mir-92a dme-mir-92b dme-mir-9374 dme-mir-9377 dme-mir-9379 dme-mir-9380 dme-mir-9384 dme-mir-9388 dme-mir-965 dme-mir-967 dme-mir-971 dme-mir-982 dme-mir-988 dme-mir-994 dme-mir-995 dme-mir-iab-8
